Organism: Homo sapiens
Source: ChEA3 tissue library, colon
Content: genes co-expressed with the factor in samples of this tissue

Co-expressed genes (300):
CA5A, ZNF665, LRRC57, ZBTB8A, RP11-124D2.7, ZNF347, GRAMD4P3, GABPB2, ZNF506, CTD-2521M24.4, ZNF793, AC073065.3, ASTN2, ZNF556, C15orf40, ZNF554, RP4-701O16.5, GEMIN6, ZNF426, TAF8, METTL21A, XPNPEP3, ADAMTSL3, TRIM72, KCNJ6,
RIMS2, RP11-307A17.2, ZNF66, WDR31, RPS6KA5, ZBTB8B, RP11-153I24.5, ZNF26, RP11-570L14.1, AGO3, TSPAN10, SLC35E3, ZNF850, IGHVII-30-43, RP11-536C10.3, HELB, CFAP97D1, KIAA1328, C5AR2, IRGQ, TMEM212, CRX, MYLK3, ZNF8, ZNF766,
SAG, MAB21L3, AL354828.1, AC110926.4, TMEM192, RILPL2, YIPF4, ZNF431, RP11-566K19.12, NKAP, KPNA5, ZBTB25, CFAP54, ZNF490, ZNF383, AS3MT, WDPCP, TMEM45A, ZNF585B, E2F3P2, MTO1, ZNF283, ATXN3, FAM221A, AL136097.1,
AP1M1, AC111200.2, ZNF713, ASB3, CNKSR3, SFT2D2, NEDD4, ZNF726, CDHR4, AC004813.1, BORCS8, P2RX5-TAX1BP3, SLC36A2, CTC-539A10.7, LRCH3, FUT8, STAC2, DNAAF1, AC005176.2, SHISA9, PCDHGA6, MROH7, WTIP, RP11-208P4.1, RNF115,
ZNF90, RP11-47I22.4, LDHBP1, PGBD4, CYP3A43, ZNF791, ZNF527, RP11-586D19.1, ZNF382, IAPP, ODF2L, FTO, CEACAM22P, PCDH11Y, ANKLE2, SLC27A5, CFAP74, MPV17L, NPFFR1, TMEM266, CTC-281F24.3, HNRNPA1P40, TRIM73, MYT1L, TMEM182,
NME7, ARL10, PGM5P2, SCAI, HEMK1, GOLGA6L22, HAP1, AC109486.1, TCF23, MLANA, SLC60A2, HYPK, CCDC122, REXO1L1P, MORC4, RP11-10O17.1, AF111168.1, FAM228B, AC017081.1, AC017081.3, SVOP, ZNF891, FLG2, CYSLTR1, GTF2IRD2,
PRSS27, USP8, MORN3, TRIM41, NANOG, CCDC125, LAMB4, RP11-331G2.6, PCSK5, PACRGL, CA5B, RNFT2, SLC26A8, MTFMT, TRUB2, ABCA13, ZNF765, FSIP2, ZNF445, CCDC90B, USP33, TARM1, XKR4, C2orf81, RP11-624J6.2,
ZNF101, TTC7B, BLOC1S6, LYRM4, DIRAS2, ZNF677, KCNG4, CCDC158, RP11-111M22.2, DNAJC5B, ACBD7, CTRC, TBC1D8B, SEPTIN7P2, ZNF567, HNRNPA1P54, OPA3, ZSCAN30, RPS6P20, SSTR2, ATP9B, ZNF788P, RBM22P2, GPR82, ACKR2,
CYP1A2, RPP14, SOD2, CHST12, PSMD9, MTND2P12, KYNU, ORAI2, RAD51D, CCNB3P1, RIPPLY3, CYP4F8, CACNA1A, ZNF843, GFOD2, INTU, LCA5L, HTN3, HERC2P8, ELMOD1, C12orf76, LRMDA, ZNF7, CSPG4P12, BTBD19,
SMAD2, MIPOL1, ZNF562, FRK, FAM153CP, FBXL18, ZNF483, TMEM116, RPAP2, ORC4, HERC4, RP11-15G8.1, KCNE4, RP11-77H9.1, FAM227A, ATP6V0A2, ZNF844, ZC3H8, TSLIG3C, HERC2P5, ZNF264, RP11-804M7.1, DNAL1, HMGB1P39, SCAND2P,
C4orf36, RILPL1, CCDC150, PABIR3, CACNG8, AC074019.2, SRGAP1, PKD1L2, FRRS1L, DENND2C, TERB1, ELOCP33, EYS, IGHVII-44-3, DHODH, NIFKP4, DZANK1, ZNF829, MIR9-1HG, FEM1A, FAM241A, GATD1, SCD5, KCNB1, DDX25,
RNF222, ST3GAL2, SPMIP5, CLN5, ZNF724, RP11-192H23.4, HOOK3, DNTTIP2, HOGA1, AP4S1, ODAPH, LIN28A, TMEM145, BOLL, OLA1P3, SPACA9, RP11-270M14.1, ZNF19, MAS1, LRIG2, PTGR2, PRR19, ZNF774, GPALPP1, YWHAQP5

Transcription factor: ZNF70 (zinc finger protein 70)
